# definitive erythrocyte differentiation

Organism: Homo sapiens
Source: Gene Ontology annotations
Aspect: biological process
Evidence codes: IEA electronic annotation; ISS sequence or structural similarity

Erythrocyte differentiation which occurs as part of the process of definitive hemopoiesis.

Genes annotated directly (2):
- CDK5RAP3 (CDK5 regulatory subunit associated protein 3): involved in, ISS; IEA
- TGFBR3 (transforming growth factor beta receptor 3): involved in, ISS

Identifier: GO:0060318
Synonyms: definitive erythropoiesis; definitive RBC differentiation; definitive red blood cell differentiation
Parent terms: is a erythrocyte differentiation; part of definitive hemopoiesis
